Organism: Mus musculus
Source: Alliance of Genome Resources disease annotations
Evidence codes: IEA electronic annotation

Associated genes (4):
- Ccl2 (C-C motif chemokine ligand 2): marker via orthology, IEA based on Ccl2 (Rno)
- Hmox1 (heme oxygenase 1): implicated via orthology, IEA based on HMOX1 (Hsa), Hmox1 (Rno)
- Ryr1 (ryanodine receptor 1, skeletal muscle): implicated via orthology, IEA based on RYR1 (Hsa)
- Tnc (tenascin C): marker via orthology, IEA based on TNC (Hsa)

Disease: intracranial vasospasm
Constriction of arteries in the SKULL due to sudden, sharp, and often persistent smooth muscle contraction in blood vessels. Intracranial vasospasm results in reduced vessel lumen caliber, restricted blood flow to the brain, and BRAIN ISCHEMIA that may lead to hypoxic-ischemic brain injury (HYPOXIA-ISCHEMIA, BRAIN).
Identifier: DOID:13100
Synonyms: cerebral angiospasm; cerebral angiospasms; Cerebral Artery Spasm; Cerebral Artery Spasms; Cerebral Vasospasm; Cerebral Vasospasms
Parent terms: is a cerebrovascular disease
